Organism: Homo sapiens
Source: Rat Genome Database disease ontology annotations
Evidence codes: IAGP association of genotype and phenotype

Genes annotated directly (1):
- ARPC4 (actin related protein 2/3 complex subunit 4): IAGP from OMIM

Disease: Developmental Delay, Language Impairment, and Ocular Abnormalities
A disease characterized by delayed acquisition of skills particularly affecting speech and language development, although many patients show mild motor delay. Caused by heterozygous mutation in the ARPC4 gene on chromosome 3p25.
Identifier: DOID:9005464
Synonyms: DEVLO
Parent terms: is a Language Development Disorders; is a Developmental Disabilities; is a Eye Abnormalities
